absent zona pellucida
Mus musculus, Mouse Genome Informatics, Mammalian Phenotype annotations of single-gene genotypes

missing the thick solid transparent outer membrane that surrounds the developing ovum and embryo prior to implantation

Identifier: MP:0003697
Parent terms: is a abnormal zona pellucida morphology

Genes whose perturbation gives this phenotype (4):
- Tbpl2 (TATA box binding protein like 2): Tbpl2<tm1.1Lzt>/Tbpl2<tm1.1Lzt> PMID:19759265
- Zp3 (zona pellucida glycoprotein 3): Zp3<tm1Dean>/Zp3<tm1Dean> PMID:8787763; Zp3<tm1Pmw>/Zp3<tm1Pmw> PMID:8643592
- Ambp (alpha 1 microglobulin/bikunin precursor): Ambp<tm1Miya>/Ambp<tm1Miya> PMID:11243855
- Fads2 (fatty acid desaturase 2): Fads2<tm1Wst>/Fads2<tm1Wst> PMID:19172737
